PD081223
Homo sapiens, Probes & Drugs

Targets (4):
- CSF1R (colony stimulating factor 1 receptor): biochemical pActivity 5.16
- LCK (LCK proto-oncogene, Src family tyrosine kinase): biochemical pActivity 5.22
- MAP2K1 (mitogen-activated protein kinase kinase 1): biochemical pActivity 7.52
- MAPK14 (mitogen-activated protein kinase 14): biochemical pActivity 9.1
